Structure: ABarapppap
Species: Caenorhabditis elegans
Database: WormBase anatomy annotations
Description: embryonic cell
Identifier: WBbt:0005855
Parent terms: is a embryonic cell

Genes expressed here (4):
- egl-18 (Putative transcription factor egl-18): WBPaper00004833
- elt-6 (Transcription factor elt-6): WBPaper00004833
- hcp-3 (Histone H3-like centromeric protein hcp-3): uncertain, WBPaper00005281
- nhr-2 (Nuclear hormone receptor family member nhr-2): uncertain, WBPaper00002779

Genes expressed here: WBPaper00040986 (6):
- ceh-21 (Homeobox protein ceh-21)
- F21D5.9 (C2H2-type domain-containing protein)
- myrf-2 (Myelin regulatory factor homolog 2, N-terminal)
- saeg-2 (Suppressor of activated egl-4 protein 2)
- unc-130 (Forkhead box protein unc-130)
- zip-8 (bZIP transcription factor 8)
